# ZNF658 (zinc finger protein 658)

Organism: Homo sapiens
Source: DoRothEA, low-confidence levels D and E
Confidence scale: A (highest, curated) to E (lowest, predicted from motifs or co-expression)

Confidence E, negative mode of regulation (125):
- AASDH (aminoadipate-semialdehyde dehydrogenase)
- ABHD10 (abhydrolase domain containing 10, depalmitoylase)
- ALKBH8 (alkB homolog 8, tRNA methyltransferase)
- AP5M1 (adaptor related protein complex 5 subunit mu 1)
- ARHGDIA (Rho GDP dissociation inhibitor alpha)
- ARV1 (ARV1 fatty acid homeostasis modulator)
- ASF1A (anti-silencing function 1A histone chaperone)
- ASTE1 (asteroid structure-specific endonuclease 1)
- B3GALNT1 (beta-1,3-N-acetylgalactosaminyltransferase 1 (Globoside blood group))
- BCDIN3D (BCDIN3 domain containing RNA methyltransferase)
- BKGD (beta-keto-L-gulonate decarboxylase)
- CAAP1 (caspase activity and apoptosis inhibitor 1)
- CCDC121 (coiled-coil domain containing 121)
- CDC23 (cell division cycle 23)
- CDNF (cerebral dopamine neurotrophic factor)
- CNTNAP3 (contactin associated protein family member 3)
- COMMD2 (COMM domain containing 2)
- COX11 (cytochrome c oxidase copper chaperone COX11)
- COX15 (cytochrome c oxidase assembly factor COX15)
- COX18 (cytochrome c oxidase assembly factor COX18)
- CROT (carnitine O-octanoyltransferase)
- DBR1 (debranching RNA lariats 1)
- DBT (dihydrolipoamide branched chain transacylase E2)
- DHFR2 (dihydrofolate reductase 2)
- DUS4L (dihydrouridine synthase 4 like)
- EHHADH (enoyl-CoA hydratase and 3-hydroxyacyl CoA dehydrogenase)
- ELMOD2 (ELMO domain containing 2)
- ERCC4 (ERCC excision repair 4, endonuclease catalytic subunit)
- ERI2 (ERI1 exoribonuclease family member 2)
- ETAA1 (ETAA1 activator of ATR kinase)
- ETFBKMT (electron transfer flavoprotein subunit beta lysine methyltransferase)
- FASTKD3 (FASTK mitochondrial RNA regulator 3)
- FPGT (fucose-1-phosphate guanylyltransferase)
- FZD6 (frizzled class receptor 6)
- GIN1 (gypsy retrotransposon integrase 1)
- GLE1 (GLE1 RNA export mediator)
- GUF1 (GTP binding elongation factor GUF1)
- IFT70A (intraflagellar transport 70A)
- IFT70B (intraflagellar transport 70B)
- IRAK1BP1 (interleukin 1 receptor associated kinase 1 binding protein 1)
- KAT14 (lysine acetyltransferase 14)
- KBTBD6 (kelch repeat and BTB domain containing 6)
- KBTBD7 (kelch repeat and BTB domain containing 7)
- KCTD18 (potassium channel tetramerization domain containing 18)
- KICS2 (KICSTOR subunit 2)
- KIF20B (kinesin family member 20B)
- KLHL27 (kelch like family member 27)
- L2HGDH (L-2-hydroxyglutarate dehydrogenase)
- LANCL1 (LanC like glutathione S-transferase 1)
- LIAS (lipoic acid synthetase)
- MAP10 (microtubule associated protein 10)
- MBLAC2 (metallo-beta-lactamase domain containing 2)
- METTL8 (methyltransferase 8, tRNA N3-cytidine)
- MGME1 (mitochondrial genome maintenance exonuclease 1)
- MRPS30 (mitochondrial ribosomal protein S30)
- MRS2 (magnesium transporter MRS2)
- MSH2 (mutS homolog 2)
- MTERF1 (mitochondrial transcription termination factor 1)
- MTNAP1 (mitochondrial nucleoid associated protein 1)
- MTX3 (metaxin 3)
- NAP1L2 (nucleosome assembly protein 1 like 2)
- NT5DC1 (5'-nucleotidase domain containing 1)
- NUDT12 (nudix hydrolase 12)
- NUDT6 (nudix hydrolase 6)
- NUP37 (nucleoporin 37)
- OSGEPL1 (O-sialoglycoprotein endopeptidase like 1)
- PALB2 (partner and localizer of BRCA2)
- PANK1 (pantothenate kinase 1)
- PARS2 (prolyl-tRNA synthetase 2, mitochondrial)
- PDIK1L (PDLIM1 interacting kinase 1 like)
- PEX3 (peroxisomal biogenesis factor 3)
- PIM3 (Pim-3 proto-oncogene, serine/threonine kinase)
- PMS2 (PMS1 homolog 2, mismatch repair system component)
- POLR3B (RNA polymerase III subunit B)
- PPCS (phosphopantothenoylcysteine synthetase)
- PTCD2 (pentatricopeptide repeat domain 2)
- PTGR2 (prostaglandin reductase 2)
- PXMP4 (peroxisomal membrane protein 4)
- RAD17 (RAD17 checkpoint clamp loader component)
- RBM43 (RNA binding motif protein 43)
- RNF170 (ring finger protein 170)
- RPRD2 (regulation of nuclear pre-mRNA domain containing 2)
- SCAND3 (SCAN domain containing 3)
- SCRN3 (secernin 3)
- SCYL3 (SCY1 like pseudokinase 3)
- SLC25A40 (solute carrier family 25 member 40)
- SLC7A5 (solute carrier family 7 member 5)
- SNX6 (sorting nexin 6)
- SYNJ2BP (synaptojanin 2 binding protein)
- THNSL1 (threonine synthase like 1)
- THUMPD1 (THUMP domain 1 NAT10 acetyltransferase adaptor)
- TMEM68 (transmembrane protein 68)
- TOGARAM1 (TOG array regulator of axonemal microtubules 1)
- TRMT1L (tRNA methyltransferase 1L)
- TRMT5 (tRNA methyltransferase 5)
- USP51 (ubiquitin specific peptidase 51)
- WDR31 (WD repeat domain 31)
- ZBED8L (ZBED8 like)
- ZBTB14 (zinc finger and BTB domain containing 14)
- ZFP3 (ZFP3 zinc finger protein)
- ZNF14 (zinc finger protein 14)
- ZNF16 (zinc finger protein 16)
- ZNF174 (zinc finger protein 174)
- ZNF175 (zinc finger protein 175)
- ZNF180 (zinc finger protein 180)
- ZNF181 (zinc finger protein 181)
- ZNF197 (zinc finger protein 197)
- ZNF214 (zinc finger protein 214)
- ZNF253 (zinc finger protein 253)
- ZNF268 (zinc finger protein 268)
- ZNF287 (zinc finger protein 287)
- ZNF302 (zinc finger protein 302)
- ZNF416 (zinc finger protein 416)
- ZNF425 (zinc finger protein 425)
- ZNF45 (zinc finger protein 45)
- ZNF501 (zinc finger protein 501)
- ZNF530 (zinc finger protein 530)
- ZNF606 (zinc finger protein 606)
- ZNF619 (zinc finger protein 619)
- ZNF624 (zinc finger protein 624)
- ZNF671 (zinc finger protein 671)
- ZNF691 (zinc finger protein 691)
- ZNF75A (zinc finger protein 75A)
- ZNF772 (zinc finger protein 772)
- ZNF776 (zinc finger protein 776)
